RAD17 (Saccharomyces cerevisiae): relations recorded in curated interaction databases

RAD17 interacts with CCR4 (BioGRID) [PMID 29158339]; CST9 (BioGRID) [PMID 25736290]; MLC1 (IntAct/BioGRID) [PMID 16554755]; RAD1 (BioGRID) [PMID 16137930]; RAD18 (IntAct/BioGRID) [PMID 18485869]; RAD9 (BioGRID) [PMID 14605214]; SSA1 (IntAct) [PMID 19536198]; SSA2 (IntAct) [PMID 19536198].